# autosomal recessive intellectual developmental disorder 60

Organism: Caenorhabditis elegans
Source: Alliance of Genome Resources disease annotations
Evidence codes: IEA electronic annotation

An autosomal recessive intellectual developmental disorder that has material basis in homozygous mutation in the TAF13 gene on chromosome 1p13.

Associated genes (1):
- taf-13 (Transcription initiation factor TFIID subunit 13): implicated via orthology, IEA based on TAF13 (Hsa)

Identifier: DOID:0081222
Synonyms: INTELLECTUAL DISABILITY, AUTOSOMAL RECESSIVE 60; Mental Retardation, Autosomal Recessive 60; MRT60; TAF13-RELATED CONDITION
Parent terms: is a autosomal recessive intellectual developmental disorder
